Organism: Homo sapiens
Source: Harmonizome dataset Reactome Pathways 2014
Set type: pathway

Genes (12):
- CALR (calreticulin)
- NFYC (nuclear transcription factor Y subunit gamma)
- MBTPS1 (membrane bound transcription factor peptidase, site 1)
- ATF6 (activating transcription factor 6)
- ATF4 (activating transcription factor 4)
- NFYA (nuclear transcription factor Y subunit alpha)
- HSPA5 (heat shock protein family A (Hsp70) member 5)
- NFYB (nuclear transcription factor Y subunit beta)
- HSP90B1 (heat shock protein 90 beta family member 1)
- XBP1 (X-box binding protein 1)
- DDIT3 (DNA damage inducible transcript 3)
- MBTPS2 (membrane bound transcription factor peptidase, site 2)

Gene set: ATF6-alpha activates chaperones
Link: http://www.reactome.org/PathwayBrowser/#/R-HSA-381033
